Leigh Disease
Homo sapiens, DisGeNET, curated associations

UMLS: C0023264
Class: Disease or Syndrome

Associated genes (47):
- NDUFS4 (NADH:ubiquinone oxidoreductase subunit S4): score 1.00; CLINGEN, CTD, GENOMICS_ENGLAND; 14 papers
- SURF1 (SURF1 cytochrome c oxidase assembly factor): score 1.00; CLINGEN, CTD, GENOMICS_ENGLAND, UNIPROT; 17 papers
- COX15 (cytochrome c oxidase assembly factor COX15): score 0.74; CLINGEN, CTD, GENOMICS_ENGLAND, UNIPROT; 8 papers
- SDHA (succinate dehydrogenase complex flavoprotein subunit A): score 0.73; CLINGEN, CTD, GENOMICS_ENGLAND, UNIPROT; 11 papers
- BCS1L (BCS1 ubiquinol-cytochrome c reductase complex chaperone): score 0.70; CLINGEN, CTD, GENOMICS_ENGLAND; 10 papers
- NDUFS3 (NADH:ubiquinone oxidoreductase core subunit S3): score 0.64; CLINGEN, CTD, GENOMICS_ENGLAND; 11 papers
- NDUFS8 (NADH:ubiquinone oxidoreductase core subunit S8): score 0.63; CLINGEN, GENOMICS_ENGLAND; 10 papers
- COX10 (cytochrome c oxidase assembly factor heme A:farnesyltransferase COX10): score 0.61; CLINGEN, CTD, GENOMICS_ENGLAND; 9 papers
- TACO1 (translational activator of cytochrome c oxidase I): score 0.61; CLINGEN, CTD, GENOMICS_ENGLAND; 3 papers
- NDUFS7 (NADH:ubiquinone oxidoreductase core subunit S7): score 0.55; CLINGEN, GENOMICS_ENGLAND; 9 papers
- SCO2 (synthesis of cytochrome C oxidase 2): score 0.54; CLINGEN, UNIPROT; 8 papers
- NDUFA2 (NADH:ubiquinone oxidoreductase subunit A2): score 0.52; CLINGEN, GENOMICS_ENGLAND; 10 papers
- NDUFS1 (NADH:ubiquinone oxidoreductase core subunit S1): score 0.52; CLINGEN, GENOMICS_ENGLAND; 12 papers
- PET100 (PET100 cytochrome c oxidase chaperone): score 0.52; CLINGEN, GENOMICS_ENGLAND; 4 papers
- NDUFA10 (NADH:ubiquinone oxidoreductase subunit A10): score 0.51; CLINGEN, GENOMICS_ENGLAND; 7 papers
- NDUFA12 (NADH:ubiquinone oxidoreductase subunit A12): score 0.51; CLINGEN, GENOMICS_ENGLAND; 3 papers
- MT-ATP6 (mitochondrially encoded ATP synthase 6): score 0.50; UNIPROT; 5 papers
- NDUFA9 (NADH:ubiquinone oxidoreductase subunit A9): score 0.50; CLINGEN, GENOMICS_ENGLAND; 6 papers
- MT-ND3 (mitochondrially encoded NADH dehydrogenase 3): score 0.49; UNIPROT; 1 papers
- MT-ND5 (mitochondrially encoded NADH dehydrogenase 5): score 0.47; UNIPROT; 3 papers
- MT-ND6 (mitochondrially encoded NADH dehydrogenase 6): score 0.47; UNIPROT; 1 papers
- ECHS1 (enoyl-CoA hydratase, short chain 1): score 0.44; CTD; 2 papers
- NDUFAF6 (NADH:ubiquinone oxidoreductase complex assembly factor 6): score 0.44; GENOMICS_ENGLAND; 3 papers
- IARS2 (isoleucyl-tRNA synthetase 2, mitochondrial): score 0.43; CLINGEN; 4 papers
- FOXRED1 (FAD dependent oxidoreductase domain containing 1): score 0.42; CLINGEN; 6 papers
- NDUFAF2 (NADH:ubiquinone oxidoreductase complex assembly factor 2): score 0.42; GENOMICS_ENGLAND; 2 papers
- LRPPRC (leucine rich pentatricopeptide repeat containing): score 0.40; CLINGEN; 8 papers
- SLC19A3 (solute carrier family 19 member 3): score 0.34; CLINGEN; 10 papers
- NDUFS2 (NADH:ubiquinone oxidoreductase core subunit S2): score 0.33; GENOMICS_ENGLAND; 2 papers
- NDUFV1 (NADH:ubiquinone oxidoreductase core subunit V1): score 0.33; CLINGEN; 10 papers
- POLG (DNA polymerase gamma, catalytic subunit): score 0.33; UNIPROT; 1 papers
- DLD (dihydrolipoamide dehydrogenase): score 0.32; GENOMICS_ENGLAND; 1 papers
- NDUFA1 (NADH:ubiquinone oxidoreductase subunit A1): score 0.32; CLINGEN; 10 papers
- NDUFV2 (NADH:ubiquinone oxidoreductase core subunit V2): score 0.31; CLINGEN; 2 papers
- PDHA1 (pyruvate dehydrogenase E1 subunit alpha 1): score 0.31; CLINGEN; 8 papers
- PTCD3 (pentatricopeptide repeat domain 3): score 0.31; CLINGEN; 3 papers
- PDSS2 (decaprenyl diphosphate synthase subunit 2): score 0.31; GENOMICS_ENGLAND; 1 papers
- NARS2 (asparaginyl-tRNA synthetase 2, mitochondrial): score 0.31; CLINGEN; 2 papers
- GFM2 (GTP dependent ribosome recycling factor mitochondrial GFM2): score 0.31; CLINGEN; 4 papers
- GFM1 (G elongation factor mitochondrial 1): score 0.31; CLINGEN; 6 papers
- SUCLG1 (succinate-CoA ligase GDP/ADP-forming subunit alpha): score 0.30; CLINGEN; 9 papers
- SUCLA2 (succinate-CoA ligase ADP-forming subunit beta): score 0.30; CLINGEN; 13 papers
- FARS2 (phenylalanyl-tRNA synthetase 2, mitochondrial): score 0.30; CLINGEN; 7 papers
- ETHE1 (ETHE1 persulfide dioxygenase): score 0.30; CLINGEN; 10 papers
- UQCRQ (ubiquinol-cytochrome c reductase complex III subunit VII): score 0.30; CLINGEN; 2 papers
- TTC19 (tetratricopeptide repeat domain 19): score 0.30; CLINGEN; 8 papers
- PET117 (PET117 cytochrome c oxidase chaperone): score 0.30; CLINGEN; 3 papers
